Undifferentiated Neuroblastoma
Homo sapiens, DisGeNET, all sources

UMLS: C1519787
Class: Neoplastic Process

Score below 0.1, mostly text-mined (12):
- B2M (beta-2-microglobulin)
- CASP8 (caspase 8)
- CDC42 (cell division cycle 42)
- FXN (frataxin)
- HMOX1 (heme oxygenase 1)
- CD99 (CD99 molecule (Xg blood group))
- TP53 (tumor protein p53)
- TP73 (tumor protein p73)
- PHOX2B (paired like homeobox 2B)
- B3GAT1 (beta-1,3-glucuronyltransferase 1)
- ARHGAP24 (Rho GTPase activating protein 24)
- MIR494 (microRNA 494)
